Organism: Homo sapiens
Source: Harmonizome dataset NURSA Protein Complexes
Set type: protein complex
Association: protein-protein complex associations by identification of protein in complex recovered using IP-MS
Measurement: protein complex by immuno-precipitation followed by mass spectrometry

Genes (79):
- POLR2E (RNA polymerase II, I and III subunit E)
- MATR3 (matrin 3)
- HSPA8 (heat shock protein family A (Hsp70) member 8)
- TP53BP1 (tumor protein p53 binding protein 1)
- PDILT (protein disulfide isomerase like, testis expressed)
- LMNA (lamin A/C)
- DCD (dermcidin)
- TUBA3E (tubulin alpha 3e)
- HYLS1 (HYLS1 centriolar and ciliogenesis associated)
- NRF1 (nuclear respiratory factor 1)
- SKA3 (spindle and kinetochore associated complex subunit 3)
- EEF1G (eukaryotic translation elongation factor 1 gamma)
- TTN (titin)
- RUVBL1 (RuvB like AAA ATPase 1)
- MAD1L1 (mitotic arrest deficient 1 like 1)
- SEC16A (SEC16 homolog A, endoplasmic reticulum export factor)
- RUVBL2 (RuvB like AAA ATPase 2)
- NUP214 (nucleoporin 214)
- NUP88 (nucleoporin 88)
- FKBP15 (FKBP prolyl isomerase family member 15)
- PCNT (pericentrin)
- DIABLO (diablo IAP-binding mitochondrial protein)
- TRIM39 (tripartite motif containing 39)
- NUMA1 (nuclear mitotic apparatus protein 1)
- NFRKB (nuclear factor related to kappaB binding protein)
- CEP350 (centrosomal protein 350)
- ACTG1 (actin gamma 1)
- NUP153 (nucleoporin 153)
- DCLK1 (doublecortin like kinase 1)
- DDX39A (DExD-box helicase 39A)
- NUCLEOLIN (nucleolin multifunctional protein)
- ZNF438 (zinc finger protein 438)
- ZBTB2 (zinc finger and BTB domain containing 2)
- EIF4B (eukaryotic translation initiation factor 4B)
- TUBB (tubulin beta class I)
- MORC2 (MORC family CW-type zinc finger 2)
- SSBP4 (single stranded DNA binding protein 4)
- SRF (serum response factor)
- HSPA2 (heat shock protein family A (Hsp70) member 2)
- SPACA7 (sperm acrosome associated 7)
- HSPA5 (heat shock protein family A (Hsp70) member 5)
- C1QB (complement C1q B chain)
- HNRNPK (heterogeneous nuclear ribonucleoprotein K)
- DDX5 (DEAD-box helicase 5)
- ZNF639 (zinc finger protein 639)
- RPL7 (ribosomal protein L7)
- SLFN12 (schlafen family member 12)
- TSC1 (TSC complex subunit 1)
- PEX6 (peroxisomal biogenesis factor 6)
- TCOF1 (treacle ribosome biogenesis factor 1)
- NOLC1 (nucleolar and coiled-body phosphoprotein 1)
- TUBA1C (tubulin alpha 1c)
- FLACC1 (flagellum associated containing coiled-coil domains 1)
- PCBP1 (poly(rC) binding protein 1)
- HSP90AB1 (heat shock protein 90 alpha family class B member 1)
- ZNF470 (zinc finger protein 470)
- NUP85 (nucleoporin 85)
- NUP98 (nucleoporin 98 and 96 precursor)
- KPNB1 (karyopherin subunit beta 1)
- PRPH (peripherin)
- TUBB4B (tubulin beta 4B class IVb)
- TSC2 (TSC complex subunit 2)
- TUBB6 (tubulin beta 6 class V)
- ACTG2 (actin gamma 2, smooth muscle)
- HSPA6 (heat shock protein family A (Hsp70) member 6)
- BCL9 (BCL9 transcription coactivator)
- TUBB2A (tubulin beta 2A class IIa)
- NR5A2 (nuclear receptor subfamily 5 group A member 2)
- EXOSC10 (exosome component 10)
- DDX17 (DEAD-box helicase 17)
- CEP170 (centrosomal protein 170)
- BIRC6 (baculoviral IAP repeat containing 6)
- HSPA1B (heat shock protein family A (Hsp70) member 1B)
- SKA1 (spindle and kinetochore associated complex subunit 1)
- FLCN (folliculin)
- GAR1 (GAR1 ribonucleoprotein)
- TOP2A (DNA topoisomerase II alpha)
- VIM (vimentin)
- HSPB1 (heat shock protein family B (small) member 1)

Set: BL7442 (ZNF639)
